Organism: Danio rerio
Source: Alliance of Genome Resources disease annotations
Evidence codes: IEA electronic annotation

Associated genes (2):
- pax3b (paired box 3b): implicated via orthology, IEA based on PAX3 (Hsa)
- pax3a (paired box 3a): implicated via orthology, IEA based on PAX3 (Hsa)

Disease: craniofacial-deafness-hand syndrome
A syndrome characterized by a flat facial profile, hypertelorism, a hypoplastic nose with slitlike nares, and sensorineural hearing loss that has material basis in heterozygous mutation in the PAX3 gene on chromosome 2q36.1.
Identifier: DOID:0111336
Synonyms: CDHS; Sommer-Young-Wee-Frye syndrome
Parent terms: is a autosomal dominant disease; is a sensorineural hearing loss; is a syndrome; is a Multiple Abnormalities; is a Craniofacial Abnormalities
